Organism: Homo sapiens
Source: Gene Ontology annotations
Aspect: biological process
Evidence codes: IDA direct assay

Genes annotated directly (1):
- AQP8 (aquaporin 8): involved in, IDA PMID:15948717

Further genes annotated to more specific terms (1):
- RHAG (Rh associated glycoprotein)

GO term: methylammonium transport
The directed movement of methylammonium into, out of or within a cell, or between cells, by means of some agent such as a transporter or pore.
Identifier: GO:0015843
Parent terms: is a amine transport; is a one-carbon compound transport
Child terms with annotated genes: methylammonium transmembrane transport (2)
